PRPS1 deficiency disorder
Homo sapiens, GenCC gene-disease validity submissions

Identifier: MONDO:0100061

Genes (1):
- PRPS1 (phosphoribosyl pyrophosphate synthetase 1): definitive (x-linked, ClinGen) PMID:8968763 PMID:15240907; definitive (x-linked, Illumina) PMID:2452885 PMID:17701896; strong (x-linked, PanelApp Australia) PMID:7593598 PMID:17701896; definitive (x-linked recessive, Natera)
